Organism: Mus musculus (genes given as human orthologs)
Source: Harmonizome dataset MPO Gene-Phenotype Associations
Set type: phenotype
Association: gene-phenotype associations from phenotyping studies of knockout mice
Measurement: association by various assays depending on phenotype

Genes (11):
IFT27, DISP1, HESX1, OTX2, SIX1, TRPC2, ETV5, FEZF2, NRP2, TP73, DLX5

Gene list: abnormal vomeronasal organ morphology
any structural anomaly of the tubular, crescent-sensory organ with a luminal epithelium that contains chemosensitive receptor cells with microvilli that are thought to detect pheromones and transmit signals to the remainder of the accessory olfactory system; the organ lies at the base the nasal cavity and is split into two, separated by the nasal septum (Mammalian Phenotype Ontology, MP_0002243)
Link: http://www.informatics.jax.org/searches/Phat.cgi?id=MP:0002243
